Gene set: POC1B-AS1
Species: Homo sapiens
Database: Enrichr library lncHUB lncRNA Co-Expression
Set type: genes whose expression correlates most with the named gene across public RNA-seq samples
Resource: https://amp.pharm.mssm.edu/lnchub/

Genes (100):
TAS2R13, UBN2, ADAM20, BLTP1, OR1L6, TAS2R4, ZNF141, KMT2C, MBD5, SPDYE5, ARID1B, BIRC6, TAS2R30, ZNF717, EBLN2, CATSPER2, TAS2R20, C5orf63, PBOV1, USF3, TRIM13, USP45, SPDYE2B, ZNF814, ANKRD36B,
SPDYE1, ANKRD61, INO80D, GDAP2, TSSK4, BRWD1, MAK, PRSS48, C6orf163, SPATA31G1, LCOR, MGA, TAS2R19, GCNT7, MYSM1, BDP1, N4BP2L2, ZBTB37, SLC60A2, SPDYE21, AGO3, LRRC37A, NOTCH2NLA, ATAD2B, ZNF518A,
TNRC6B, ZNF852, ZNF460, HMBOX1, ZBED6, SREK1, ARID2, PHC3, ZNF891, ZNF782, ETDC, OCLM, SPDYE6, TAS2R3, TAS2R46, CCDC66, VPS13B, ZNF81, BTBD18, ALMS1, TAS2R50, TAS2R31, ZNF493, SHPRH, SPDYE2,
ANKRD36C, CCDC14, BAZ2B, RC3H1, NKTR, ANKRD36, VPS13C, KIF27, SPDYE16, WDR27, ANKAR, C11orf65, TET2, NFAT5, ZNF808, ARL17A, SMG1, ZNF26, HELZ, KCNRG, POU5F2, ZNF236, GPR52, USP34, TYW5
